Organism: Rattus norvegicus
Source: Alliance of Genome Resources disease annotations
Evidence codes: IDA direct assay; IEA electronic annotation; IEP expression pattern; IMP mutant phenotype

Associated genes (226):
- Abcc9 (ATP binding cassette subfamily C member 9): implicated via orthology, IEA based on ABCC9 (Hsa)
- Ace: implicated via orthology, IEA based on ACE (Hsa)
- Actc1: implicated via orthology, IEA based on ACTC1 (Hsa)
- Adrb1: implicated, IMP PMID:18287209
- Adrb2: implicated, IDA PMID:18287209
- Agt: implicated via orthology, IEA based on AGT (Hsa) | marker, IEP PMID:22120037
- Agtr1a: marker, IEP PMID:22120037 | implicated, IMP PMID:20886512
- Agtr2: marker via orthology, IEA based on AGTR2 (Hsa) | marker, IEP PMID:22120037
- Ankrd1: implicated via orthology, IEA based on ANKRD1 (Hsa)
- Apoe: implicated via orthology, IEA based on APOE (Hsa)
- Axin2: marker, IEP PMID:33092439
- Bag3: implicated via orthology, IEA based on bag3 (Dre)
- Bax: marker, IEP PMID:23980359; IEP PMID:26004897
- Bcl2: marker, IEP PMID:26004897
- Bcl2l1 (Bcl2-like 1): marker, IEP PMID:26004897
- C16h10orf71: implicated via orthology, IEA based on 3425401B19Rik (Mmu)
- Cacnb4: implicated via orthology, IEA based on CACNB4 (Hsa)
- Cacng8: marker via orthology, IEA based on CACNG8 (Hsa)
- Cap2: implicated via orthology, IEA based on CAP2 (Hsa), Cap2 (Mmu)
- Casp3 (caspase 3): marker, IEP PMID:26004897
- Casp8: marker, IEP PMID:26004897
- Casp9: marker, IEP PMID:26004897
- Cat: marker via orthology, IEA based on CAT (Hsa)
- Cd40: marker via orthology, IEA based on CD40 (Hsa)
- Cdk8 (cyclin-dependent kinase 8): implicated via orthology, IEA based on CDK8 (Hsa)
- Celf3: implicated via orthology, IEA based on bru3 (Dme)
- Celf4: implicated via orthology, IEA based on CELF4 (Hsa), bru3 (Dme)
- Celf5: implicated via orthology, IEA based on bru3 (Dme)
- Celf6: implicated via orthology, IEA based on bru3 (Dme)
- Cenpf: implicated via orthology, IEA based on Cenpf (Mmu)
- Col15a1: implicated via orthology, IEA based on Mp (Dme)
- Col16a1: marker via orthology, IEA based on COL16A1 (Hsa)
- Col18a1: implicated via orthology, IEA based on Mp (Dme)
- Col1a2: marker via orthology, IEA based on COL1A2 (Hsa)
- Col23a1: marker via orthology, IEA based on COL23A1 (Hsa)
- Col3a1: marker via orthology, IEA based on COL3A1 (Hsa)
- Col4a5: marker via orthology, IEA based on COL4A5 (Hsa)
- Col8a1: marker via orthology, IEA based on COL8A1 (Hsa)
- Col9a1: marker via orthology, IEA based on COL9A1 (Hsa)
- Cox7a1: implicated via orthology, IEA based on Cox7a1 (Mmu)
- Creb1: implicated via orthology, IEA based on CREB1 (Hsa)
- Cs: implicated via orthology, IEA based on CS (Hsa)
- Csrp3: implicated via orthology, IEA based on CSRP3 (Hsa)
- Ctf1: implicated via orthology, IEA based on CTF1 (Hsa)
- Ctsl: implicated via orthology, IEA based on Ctsl (Mmu)
- Cxcl1 (C-X-C motif chemokine ligand 1): marker, IEP PMID:20868517
- Cxcr3: implicated, IDA PMID:15322218
- Cyp1a1: marker via orthology, IEA based on CYP1A1 (Hsa)
- Cyp2c24: marker via orthology, IEA based on CYP2C19 (Hsa)
- Cyp2c55: marker via orthology, IEA based on CYP2C19 (Hsa)
- Cyp2c6 (cytochrome P450, family 2, subfamily C, polypeptide 6): marker via orthology, IEA based on CYP2C19 (Hsa)
- Cyp2c66: marker via orthology, IEA based on CYP2C19 (Hsa)
- Dag1: implicated via orthology, IEA based on Dag1 (Mmu)
- Des: marker via orthology, IEA based on DES (Hsa)
- Dicer1: implicated via orthology, IEA based on Dicer1 (Mmu)
- Dll1: implicated via orthology, IEA based on Delta (Dme)
- Dll4: implicated via orthology, IEA based on Delta (Dme)
- Dmd: implicated, IMP PMID:25310701; IMP (Dmd<em1Ang>) PMID:25310701 | implicated via orthology, IEA based on DMD (Hsa) | marker via orthology, IEA based on DMD (Hsa)
- Dner: implicated via orthology, IEA based on wry (Dme)
- Dnm1l: implicated via orthology, IEA based on Dnm1l (Mmu)
- Dsc2: marker, IEP PMID:26708424
- Dsg2: implicated via orthology, IEA based on DSG2 (Hsa) | marker, IEP PMID:26708424
- Dsp: implicated via orthology, IEA based on DSP (Hsa)
- Dyrk1a: implicated, IMP PMID:27056896
- Ece1: marker via orthology, IEA based on ECE1 (Hsa)
- Edn1: marker via orthology, IEA based on EDN1 (Hsa)
- Eef1a1: implicated via orthology, IEA based on TEF2 (Sce)
- Eef1a1-ps15: implicated via orthology, IEA based on TEF2 (Sce)
- Eef1a1l1: implicated via orthology, IEA based on TEF2 (Sce)
- Eef1a2: implicated via orthology, IEA based on TEF2 (Sce)
- Egfr: implicated, IMP PMID:22646904 | implicated via orthology, IEA based on EGFR (Hsa)
- Emd (emerin): implicated via orthology, IEA based on EMD (Hsa)
- Erbb2: implicated via orthology, IEA based on Erbb2 (Mmu) | marker via orthology, IEA based on ERBB2 (Hsa)
- Esrrb: implicated via orthology, IEA based on Esrrb (Mmu)
- Exosc1: implicated via orthology, IEA based on CSL4 (Sce)
- Eya4: implicated via orthology, IEA based on EYA4 (Hsa)
- Fads2 (fatty acid desaturase 2): marker via orthology, IEA based on FADS2 (Hsa)
- Fas: marker, IEP PMID:16761189
- Fkrp: implicated via orthology, IEA based on FKRP (Hsa)
- Flii: implicated via orthology, IEA based on FLII (Hsa)
- Gata5: implicated via orthology, IEA based on GATA5 (Hsa)
- Gch1: marker via orthology, IEA based on GCH1 (Hsa)
- Gdf1: marker via orthology, IEA based on GDF1 (Hsa)
- Get3: implicated via orthology, IEA based on GET3 (Hsa)
- Gja1: marker via orthology, IEA based on GJA1 (Hsa) | marker, IEP PMID:26708424
- Gnaq: implicated via orthology, IEA based on Gnaq (Mmu)
- Gpx1: implicated via orthology, IEA based on GPX1 (Hsa)
- H19: implicated, IMP PMID:28430627
- Hbegf: implicated via orthology, IEA based on HBEGF (Hsa)
- Hfe: implicated via orthology, IEA based on HFE (Hsa)
- Hopx: marker via orthology, IEA based on HOPX (Hsa)
- Hp: marker via orthology, IEA based on HP (Hsa)
- Icam1: implicated via orthology, IEA based on icam3 (Dre)
- Icam5: implicated via orthology, IEA based on icam3 (Dre)
- Igf1: implicated via orthology, IEA based on IGF1 (Hsa)
- Il10 (interleukin 10): marker, IEP PMID:19242323
- Il13ra2: marker via orthology, IEA based on IL13RA2 (Hsa)
- Ilk: implicated via orthology, IEA based on Ilk (Mmu)
- Irf4: marker via orthology, IEA based on IRF4 (Hsa)
- Irx5: marker via orthology, IEA based on IRX5 (Hsa)
- Isl1: implicated via orthology, IEA based on ISL1 (Hsa)
- Itpr1 (inositol 1,4,5-trisphosphate receptor, type 1): implicated via orthology, IEA based on ITPR1 (Hsa)
- Jag1: implicated via orthology, IEA based on Ser (Dme)
- Jag2: implicated via orthology, IEA based on Ser (Dme)
- Ldb3: implicated via orthology, IEA based on LDB3 (Hsa)
- Lepr: implicated via orthology, IEA based on LEPR (Hsa)
- Lmna: implicated via orthology, IEA based on LMNA (Hsa)
- Lmod2 (leiomodin 2): implicated via orthology, IEA based on Lmod2 (Mmu)
- Lrrc10: implicated via orthology, IEA based on Lrrc10 (Mmu)
- Ltbp2: implicated, IMP PMID:31512380
- Map3k7 (mitogen activated protein kinase kinase kinase 7): marker via orthology, IEA based on MAP3K7 (Hsa)
- Mas1: marker, IEP PMID:22120037
- Mbnl1: implicated via orthology, IEA based on mbl (Dme)
- Mbnl2: implicated via orthology, IEA based on mbl (Dme)
- Mbnl3: implicated via orthology, IEA based on mbl (Dme)
- Mdm4 (MDM4 regulator of p53): implicated via orthology, IEA based on Mdm4 (Mmu)
- Med1: implicated via orthology, IEA based on Med1 (Mmu)
- Mef2a: implicated via orthology, IEA based on MEF2A (Hsa)
- Mir675: marker, IEP PMID:28430627
- Mmp1: implicated via orthology, IEA based on MMP1 (Hsa) | marker via orthology, IEA based on MMP1 (Hsa)
- Mmp14: marker via orthology, IEA based on MMP14 (Hsa)
- Mmp1b: implicated via orthology, IEA based on MMP1 (Hsa) | marker via orthology, IEA based on MMP1 (Hsa)
- Mmp2: marker via orthology, IEA based on MMP2 (Hsa)
- Mrgprd: implicated via orthology, IEA based on Mrgprd (Mmu)
- Mrps12 (mitochondrial ribosomal protein S12): implicated via orthology, IEA based on MRPS12 (Sce)
- Mtch1: implicated via orthology, IEA based on Mtch (Dme)
- Mtch2: implicated via orthology, IEA based on Mtch (Dme)
- Mtif3: implicated via orthology, IEA based on Mtif3 (Mmu)
- Mtpn: marker via orthology, IEA based on MTPN (Hsa)
- Myh13: implicated via orthology, IEA based on Mhc (Dme)
- Myh15: implicated via orthology, IEA based on Mhc (Dme)
- Myh3: implicated via orthology, IEA based on Mhc (Dme)
- Myh4: implicated via orthology, IEA based on Mhc (Dme)
- Myh6: implicated via orthology, IEA based on Mhc (Dme), Myh6 (Mmu)
- Myh7: implicated via orthology, IEA based on Mhc (Dme); IEA based on MYH7 (Hsa)
- Myh7b: implicated via orthology, IEA based on Mhc (Dme)
- Myl2: implicated via orthology, IEA based on MYL2 (Hsa)
- Myocd: marker via orthology, IEA based on MYOCD (Hsa) | implicated via orthology, IEA based on Myocd (Mmu)
- Myzap: implicated via orthology, IEA based on MYZAP (Hsa)
- Ncoa6: implicated via orthology, IEA based on Ncoa6 (Mmu)
- Nebl: implicated via orthology, IEA based on NEBL (Hsa)
- Nexn: implicated via orthology, IEA based on NEXN (Hsa)
- Nfatc4: implicated via orthology, IEA based on NFATC4 (Hsa)
- Nos2: marker via orthology, IEA based on NOS2 (Hsa)
- Nppa: marker via orthology, IEA based on NPPA (Hsa)
- Nppb: marker via orthology, IEA based on NPPB (Hsa)
- Nr2f2: implicated via orthology, IEA based on Nr2f2 (Mmu)
- Nrap: implicated via orthology, IEA based on NRAP (Hsa)
- Obscn: marker via orthology, IEA based on OBSCN (Hsa)
- Ogdh: implicated via orthology, IEA based on Ogdh1 (Dme)
- Ogdhl: implicated via orthology, IEA based on Ogdh1 (Dme)
- Orai1: implicated via orthology, IEA based on Orai (Dme)
- Orai2: implicated via orthology, IEA based on Orai (Dme)
- Orai3: implicated via orthology, IEA based on Orai (Dme)
- Pdcd1: implicated via orthology, IEA based on Pdcd1 (Mmu)
- Pde9a: marker via orthology, IEA based on PDE9A (Hsa)
- Pdlim5: implicated via orthology, IEA based on Pdlim5 (Mmu)
- Phc1: implicated via orthology, IEA based on Phc1 (Mmu)
- Pln: implicated via orthology, IEA based on pln1 (Dre)
- Popdc2: implicated via orthology, IEA based on POPDC2 (Hsa)
- Ppa1: implicated via orthology, IEA based on PPA2 (Sce)
- Ppargc1a: implicated, IDA PMID:19242323
- Ppcdc: implicated via orthology, IEA based on CAB3 (Sce), SIS2 (Sce), VHS3 (Sce)
- Ppcs: implicated via orthology, IEA based on CAB2 (Sce), Ppcs (Dme)
- Ppp3ca (protein phosphatase 3 catalytic subunit alpha): implicated via orthology, IEA based on Ppp3ca (Mmu)
- Ppp3r1: implicated via orthology, IEA based on PPP3R1 (Hsa), Ppp3r1 (Mmu)
- Prkca: implicated via orthology, IEA based on PRKCA (Hsa)
- Prkcb: implicated via orthology, IEA based on PRKCB (Hsa)
- Prox1: implicated via orthology, IEA based on Prox1 (Mmu)
- Psen1: implicated via orthology, IEA based on Psn (Dme)
- Psen2: implicated via orthology, IEA based on Psn (Dme)
- Ptger4: implicated via orthology, IEA based on Ptger4 (Mmu)
- Ptpn11 (protein tyrosine phosphatase, non-receptor type 11): implicated via orthology, IEA based on Ptpn11 (Mmu)
- Rab1a: implicated via orthology, IEA based on Rab1a (Mmu)
- Ranbp1: marker via orthology, IEA based on RANBP1 (Hsa)
- Ranbp1l1: marker via orthology, IEA based on RANBP1 (Hsa)
- Rara: implicated via orthology, IEA based on RARA (Hsa)
- Rbfox1: marker via orthology, IEA based on RBFOX1 (Hsa)
- Rbm20: implicated via orthology, IEA based on RBM20 (Hsa)
- Rbm24: implicated via orthology, IEA based on Rbm24 (Mmu)
- Rbp4: marker via orthology, IEA based on RBP4 (Hsa)
- Rbpj: implicated via orthology, IEA based on RBPJ (Hsa)
- Rps6kb1: marker, IEP PMID:16043946
- Rragc: implicated via orthology, IEA based on RRAGC (Hsa)
- RT1-B: implicated via orthology, IEA based on HLA-DQB1 (Hsa)
- RT1-Bb: implicated via orthology, IEA based on HLA-DQB1 (Hsa)
- Rtf1: implicated via orthology, IEA based on Rtf1 (Mmu)
- Rttn: implicated via orthology, IEA based on ana3 (Dme)
- Rxra: implicated via orthology, IEA based on Rxra (Mmu)
- S100b (S100 calcium binding protein B): marker via orthology, IEA based on S100B (Hsa)
- Sgcd: implicated via orthology, IEA based on SGCD (Hsa)
- Snai1: implicated via orthology, IEA based on Snai1 (Mmu)
- Sod2: implicated via orthology, IEA based on SOD2 (Hsa), Sod2 (Mmu)
- Sp4: implicated via orthology, IEA based on SP4 (Hsa)
- Srf: implicated via orthology, IEA based on Srf (Mmu)
- Stim1: implicated via orthology, IEA based on Stim (Dme)
- Stim2: implicated via orthology, IEA based on Stim (Dme)
- Stk4: implicated via orthology, IEA based on STK4 (Hsa)
- Tafazzin: implicated via orthology, IEA based on TAFAZZIN (Hsa)
- Tbx20: implicated via orthology, IEA based on Tbx20 (Mmu)
- Tbx21: marker via orthology, IEA based on TBX21 (Hsa)
- Tcam1: implicated via orthology, IEA based on icam3 (Dre)
- Tfap2a: marker via orthology, IEA based on TFAP2A (Hsa)
- Tgfbr2: implicated via orthology, IEA based on TGFBR2 (Hsa)
- Timp3: implicated via orthology, IEA based on Timp3 (Mmu)
- Tmod1: implicated via orthology, IEA based on Tmod1 (Mmu)
- Tnf: implicated via orthology, IEA based on Tnf (Mmu) | marker via orthology, IEA based on TNF (Hsa)
- Tnni1: implicated via orthology, IEA based on wupA (Dme)
- Tnni2: implicated via orthology, IEA based on wupA (Dme)
- Tnni3: implicated via orthology, IEA based on TNNI3 (Hsa), wupA (Dme)
- Tnni3k: implicated via orthology, IEA based on TNNI3K (Hsa)
- Tnnt2 (troponin T2, cardiac type): implicated via orthology, IEA based on TNNT2 (Hsa)
- Tp53: marker, IEP PMID:26004897
- Tpm1: implicated via orthology, IEA based on Tm2 (Dme)
- Tpm2: implicated via orthology, IEA based on Tm2 (Dme)
- Tpm3: implicated via orthology, IEA based on Tm2 (Dme)
- Tpm4: implicated via orthology, IEA based on Tm2 (Dme)
- Trdn: marker via orthology, IEA based on TRDN (Hsa)
- Trpa1: implicated, IMP PMID:37219522
- Ttn: marker via orthology, IEA based on TTN (Hsa) | implicated via orthology, IEA based on TTN (Hsa), ttn.2 (Dre)
- Txn1: marker via orthology, IEA based on TXN (Hsa)
- Ube2i: marker via orthology, IEA based on UBE2I (Hsa)
- Ucn: marker via orthology, IEA based on UCN (Hsa)
- Vcl (vinculin): implicated via orthology, IEA based on VCL (Hsa)
- Vezf1: implicated via orthology, IEA based on VEZF1 (Hsa)
- Yme1l1: implicated via orthology, IEA based on Yme1l1 (Mmu)

Further genes annotated to more specific terms (30):
- Actn2 (actinin alpha 2)
- Adrb3 (adrenoceptor beta 3)
- Aifm1 (apoptosis inducing factor, mitochondria associated 1)
- Bag5 (BAG cochaperone 5)
- Cryab (crystallin, alpha B)
- Cyp11b3 (cytochrome P450, family 11, subfamily b, polypeptide 3)
- Dnajc19 (DnaJ heat shock protein family (Hsp40) member C19)
- Dot1l (DOT1 like histone lysine methyltransferase)
- Fktn (fukutin)
- Gatad1 (GATA zinc finger domain containing 1)
- Jph2 (junctophilin 2)
- Lama4 (laminin subunit alpha 4)
- Lmnb1 (lamin B1)
- Lmnb2 (lamin B2)
- Mybpc3 (myosin binding protein C3)
- Mypn (myopalladin)
- Prdm16 (PR/SET domain 16)
- Raf1 (Raf-1 proto-oncogene, serine/threonine kinase)
- Rpl3l (ribosomal protein L3-like)
- RT1-Ba (RT1 class II, locus Ba)
- Ryr2 (ryanodine receptor 2)
- Scn5a (sodium voltage-gated channel alpha subunit 5)
- Sdha (succinate dehydrogenase complex flavoprotein subunit A)
- Sgcg (sarcoglycan, gamma)
- Sgcz (sarcoglycan zeta)
- Slc25a4 (solute carrier family 25 member 4)
- Stat3 (signal transducer and activator of transcription 3)
- Tcap (titin-cap)
- Tnnc1 (troponin C1, slow skeletal and cardiac type)
- Trpc5 (transient receptor potential cation channel, subfamily C, member 5)

Disease: dilated cardiomyopathy
An intrinsic cardiomyopathy that is characterized by an an enlarged heart and damage to the myocardium causing the heart to pump blood inefficiently.
Identifier: DOID:12930
Synonyms: congestive cardiomyopathies; congestive cardiomyopathy; dilated cardiomyopathies; LEFT VENTRICULAR DILATATION
Parent terms: is a intrinsic cardiomyopathy; is a Cardiomegaly
Child terms with annotated genes: dilated cardiomyopathy 3C (1); catecholaminergic polymorphic ventricular tachycardia 1 (1); dilated cardiomyopathy 2C (1); dilated cardiomyopathy 2D (1); dilated cardiomyopathy 2E (1); dilated cardiomyopathy 2F (1); dilated cardiomyopathy 2G (1); Carvajal syndrome (1); 3-methylglutaconic aciduria type 5 (1); hypertrophic cardiomyopathy 25 (1); dilated cardiomyopathy 1C (1); dilated cardiomyopathy 1CC (1); dilated cardiomyopathy 1A (4); dilated cardiomyopathy 1D (1); dilated cardiomyopathy 1V (1); dilated cardiomyopathy 1AA (1); dilated cardiomyopathy 1H (9); dilated cardiomyopathy 1G (1); dilated cardiomyopathy 1I (1); dilated cardiomyopathy 1NN (1); dilated cardiomyopathy 1E (1); dilated cardiomyopathy 1Z (1); dilated cardiomyopathy 1GG (1); dilated cardiomyopathy 1L (3); dilated cardiomyopathy 1JJ (1); dilated cardiomyopathy 1P (1); dilated cardiomyopathy 1J (1); dilated cardiomyopathy 2B (1); dilated cardiomyopathy 1B (1); dilated cardiomyopathy 1X (1); dilated cardiomyopathy 1KK (1); dilated cardiomyopathy 1W (1); dilated cardiomyopathy 1DD (1); dilated cardiomyopathy 1HH (1); dilated cardiomyopathy 1M (1); dilated cardiomyopathy 1II (1); dilated cardiomyopathy 1O (1); dilated cardiomyopathy 1EE (1); dilated cardiomyopathy 1S (7); dilated cardiomyopathy 1U (1); dilated cardiomyopathy 1R (1); dilated cardiomyopathy 1Y (1); dilated cardiomyopathy 1BB (1); dilated cardiomyopathy 1FF (1); dilated cardiomyopathy 2A (1); dilated cardiomyopathy 3B (1); dilated cardiomyopathy-hypergonadotropic hypogonadism syndrome (1); Dilated Cardiomyopathy with Left Ventricular Noncompaction (2); peripartum cardiomyopathy (1)
